# Glomerulonephritis, Membranoproliferative

Organism: Homo sapiens
Source: Comparative Toxicogenomics Database

Marker or mechanism genes (5):
- ALB (albumin): PMID 1556257
- C1QA (complement C1q A chain): PMID 8840296
- CFH (complement factor H): PMID 14978182
- PON1 (paraoxonase 1): PMID 16175651
- TSLP (thymic stromal lymphopoietin): PMID 17686814

Identifier: MESH:D015432
